microRNA set: NOL10
Species: Homo sapiens
Database: miEAA, NPInter mature

microRNAs (2):
- hsa-miR-145-3p
- hsa-miR-5195-3p
